PD226090
Homo sapiens, Probes & Drugs

Targets (5):
- KMT2A (lysine methyltransferase 2A): biochemical pActivity 4.4
- RAB9A (RAB9A, member RAS oncogene family): biochemical pActivity 5.55
- FABI: cellular pActivity 4.26
- MEN1 (menin 1): biochemical pActivity 4.4
- NPC1 (NPC intracellular cholesterol transporter 1): biochemical pActivity 5.45
